negative regulation of L-glutamate import across plasma membrane
Macaca mulatta, Gene Ontology annotations

Any process that stops, prevents or reduces the frequency, rate or extent of L-glutamate import into a cell.

Identifier: GO:0002037
Synonyms: down regulation of L-glutamate import; down-regulation of L-glutamate import; downregulation of L-glutamate import
Parent terms: is a regulation of L-glutamate import across plasma membrane; is a negative regulation of organic acid transport; is a negative regulation of transmembrane transport; is a negative regulation of amino acid transport
Regulates: negatively regulates L-glutamate import across plasma membrane
Aspect: biological process
Evidence codes: IEA electronic annotation

Genes annotated directly (1):
- ARL6IP5 (ADP ribosylation factor like GTPase 6 interacting protein 5): involved in, IEA
